# cytoskeletal rearrangement involved in phagocytosis, engulfment

Organism: Xenopus tropicalis
Source: Gene Ontology annotations
Aspect: biological process
Evidence codes: IBA biological aspect of ancestor

The assembly, arrangement, or disassembly of cytoskeletal structures that is involved in the internalization of bacteria, immune complexes and other particulate matter or of an apoptotic cell by phagocytosis.

Genes annotated directly: involved in, IBA (5):
- LOC101732881 (hepatitis A virus cellular receptor 1 homolog)
- LOC116409453 (hepatitis A virus cellular receptor 1 homolog)
- havcr1 (hepatitis A virus cellular receptor 1)
- LOC100488536 (hepatitis A virus cellular receptor 1 homolog)
- timd4 (T cell immunoglobulin and mucin domain containing 4)

Identifier: GO:0060097
Parent terms: is a cytoskeleton organization; part of phagocytosis, engulfment
